# Almond-shaped palpebral fissure

Organism: Homo sapiens
Source: Human Phenotype Ontology gene annotations

A shape created by an acute downward arching of the upper eyelid and upward arching of the lower eyelid, toward the medial canthus, which gives the outline of the palpebral fissures the configuration of an almond. Thus, the maximum distance between the fissures is offset from, and medial to, the center point.

Genes with this phenotype in their diseases (65):
- BRIP1 (BRCA1 interacting DNA helicase 1): Fanconi anemia (ORPHA:84, frequent)
- MKRN3-AS1 (MKRN3 antisense RNA 1): Prader-Willi syndrome (OMIM:176270, frequent)
- UBE2A (ubiquitin conjugating enzyme E2 A): intellectual developmental disorder, X-linked, syndromic, Nascimento type (OMIM:300860, 5/5)
- MAPK1 (mitogen-activated protein kinase 1): Noonan syndrome 13 (OMIM:619087, 1/7)
- RNU4-2 (RNA, U4 small nuclear 2): neurodevelopmental disorder with hypotonia, brain anomalies, distinctive facies, and absent language (OMIM:620851, 4/50)
- FANCA (FA complementation group A): Fanconi anemia (ORPHA:84, frequent)
- SNORD115-1 (small nucleolar RNA, C/D box 115-1): Prader-Willi syndrome (OMIM:176270, frequent)
- SNHG14 (small nucleolar RNA host gene 14): Prader-Willi syndrome (OMIM:176270, frequent)
- SLX4 (SLX4 structure-specific endonuclease subunit): Fanconi anemia (ORPHA:84, frequent)
- AHDC1 (AT-hook DNA binding motif containing 1): AHDC1-related intellectual disability - obstructive sleep apnea - mild dysmorphism syndrome (OMIM:615829, 1/9)
- CHD1 (chromodomain helicase DNA binding protein 1): Pilarowski-Bjornsson syndrome (OMIM:617682, 2/5); Intellectual disability-autism-speech apraxia-craniofacial dysmorphism syndrome (ORPHA:529965, frequent)
- PPFIA3 (PPFI scaffold protein A3): PPFIA3-related neurodevelopmental disorder (OMIM:621122, 1/3)
- FAAP100 (FA core complex associated protein 100): Fanconi anemia (ORPHA:84, frequent)
- RNF2 (ring finger protein 2): Luo-Schoch-Yamamoto syndrome (OMIM:619460, 1/2)
- FANCB (FA complementation group B): Fanconi anemia (ORPHA:84, frequent)
- FANCM (FA complementation group M): Fanconi anemia (ORPHA:84, frequent)
- HNRNPH2 (heterogeneous nuclear ribonucleoprotein H2): intellectual developmental disorder, X-linked, syndromic, Bain type (OMIM:300986, 1/6)
- PUM1 (pumilio RNA binding family member 1): neurodevelopmental disorder with motor abnormalities, seizures, and facial dysmorphism (OMIM:620719, 3/5)
- SNORD116-1 (small nucleolar RNA, C/D box 116-1): Prader-Willi syndrome (OMIM:176270, frequent)
- XRCC2 (X-ray repair cross complementing 2): Fanconi anemia (ORPHA:84, frequent)
- KIF15 (kinesin family member 15): 21q22.11q22.12 microdeletion syndrome (ORPHA:261323, occasional)
- RAD51C (RAD51 paralog C): Fanconi anemia (ORPHA:84, frequent)
- FANCE (FA complementation group E): Fanconi anemia (ORPHA:84, frequent)
- FANCC (FA complementation group C): Fanconi anemia (ORPHA:84, frequent)
- FANCI (FA complementation group I): Fanconi anemia (ORPHA:84, frequent)
- BRCA2 (BRCA2 DNA repair associated): Fanconi anemia (ORPHA:84, frequent)
- DNM1 (dynamin 1): developmental and epileptic encephalopathy, 31B (OMIM:620352, 1/1)
- NSDHL (NAD(P) dependent 3-beta-hydroxysteroid dehydrogenase NSDHL): CK syndrome (OMIM:300831); CK syndrome (ORPHA:251383, very frequent)
- CLCN3 (Cl-/H+ antiporter 3): neurodevelopmental disorder with hypotonia and brain abnormalities (OMIM:619512, 1/9)
- PALB2 (partner and localizer of BRCA2): Fanconi anemia (ORPHA:84, frequent)
- NSD2 (nuclear receptor binding SET domain protein 2): Rauch-Steindl syndrome (OMIM:619695, 1/1)
- OCA2 (OCA2 melanosomal transmembrane protein): Prader-Willi syndrome due to paternal deletion of 15q11q13 type 2 (ORPHA:177904, frequent); Prader-Willi syndrome due to paternal deletion of 15q11q13 type 1 (ORPHA:177901, frequent); Prader-Willi syndrome due to maternal uniparental disomy of chromosome 15 (ORPHA:98754, occasional)
- MYT1L (myelin transcription factor 1 like): MYT1L-related developmental delay-intellectual disability-obesity syndrome (ORPHA:647799, frequent)
- PMM2 (phosphomannomutase 2): PMM2-congenital disorder of glycosylation (OMIM:212065, 3/3)
- HERC2 (HECT and RLD domain containing E3 ubiquitin protein ligase 2): Prader-Willi syndrome (OMIM:176270, frequent)
- UBE2T (ubiquitin conjugating enzyme E2 T): Fanconi anemia (ORPHA:84, frequent)
- AGO1 (argonaute RISC component 1): neurodevelopmental disorder with language delay and behavioral abnormalities, with or without seizures (OMIM:620292)
- FRYL (FRY like transcription coactivator): Pan-Chung-Bellen syndrome (OMIM:621049, 1/14)
- IFT74 (intraflagellar transport 74): Joubert syndrome 40 (OMIM:619582, 1/1)
- GTF3C3 (general transcription factor IIIC subunit 3): neurodevelopmental disorder with dysmorphic facies, brain anomalies, and seizures (OMIM:621201, 2/12)
- NAA60 (N-alpha-acetyltransferase 60, NatF catalytic subunit): basal ganglia calcification, idiopathic, 9, autosomal recessive (OMIM:620786, 1/10)
- PWRN1 (Prader-Willi region non-protein coding RNA 1): Prader-Willi syndrome (OMIM:176270, frequent)
- MAGEL2 (MAGE family member L2): Prader-Willi syndrome due to paternal deletion of 15q11q13 type 2 (ORPHA:177904, frequent); Prader-Willi syndrome due to paternal deletion of 15q11q13 type 1 (ORPHA:177901, frequent); Schaaf-Yang syndrome (ORPHA:398069, occasional); 2 more
- PUF60 (poly(U) binding splicing factor 60): Intellectual disability-cardiac anomalies-short stature-joint laxity syndrome (ORPHA:508498, occasional)
- FANCD2 (FA complementation group D2): Fanconi anemia (ORPHA:84, frequent)
- BRCA1 (BRCA1 DNA repair associated): Fanconi anemia (ORPHA:84, frequent)
- SIM1 (SIM bHLH transcription factor 1): 6q16 microdeletion syndrome (ORPHA:171829, frequent); SIM1-related Prader-Willi-like syndrome (ORPHA:398079, occasional)
- RAD51 (RAD51 recombinase): Fanconi anemia (ORPHA:84, frequent)
- KAT5 (lysine acetyltransferase 5): neurodevelopmental disorder with dysmorphic facies, sleep disturbance, and brain abnormalities (OMIM:619103, 1/3)
- MKRN3 (makorin ring finger protein 3): Prader-Willi syndrome (OMIM:176270, frequent)
- MAD2L2 (mitotic arrest deficient 2 like 2): Fanconi anemia (ORPHA:84, frequent)
- FANCF (FA complementation group F): Fanconi anemia (ORPHA:84, frequent)
- CCDC47 (coiled-coil domain containing 47): trichohepatoneurodevelopmental syndrome (OMIM:618268, 2/4)
- FANCG (FA complementation group G): Fanconi anemia (ORPHA:84, frequent)
- PHIP (PHIP subunit of CUL4-Ring ligase complex): PHIP-related behavioral problems-intellectual disability-obesity-dysmorphic features syndrome (ORPHA:589905, occasional)
- NDN (necdin, MAGE family member): Prader-Willi syndrome due to paternal deletion of 15q11q13 type 2 (ORPHA:177904, frequent); Prader-Willi syndrome due to paternal deletion of 15q11q13 type 1 (ORPHA:177901, frequent); Prader-Willi syndrome due to maternal uniparental disomy of chromosome 15 (ORPHA:98754, occasional)
- FANCL (FA complementation group L): Fanconi anemia (ORPHA:84, frequent)
- SNRPN (small nuclear ribonucleoprotein polypeptide N): Prader-Willi syndrome due to paternal deletion of 15q11q13 type 2 (ORPHA:177904, frequent); Prader-Willi syndrome due to paternal deletion of 15q11q13 type 1 (ORPHA:177901, frequent); Prader-Willi syndrome due to translocation (ORPHA:177907, frequent); 1 more
- PWAR1 (Prader Willi/Angelman region RNA 1): Prader-Willi syndrome (OMIM:176270, frequent)
- NPAP1 (nuclear pore associated protein 1): Prader-Willi syndrome (OMIM:176270, frequent)
- ERCC4 (ERCC excision repair 4, endonuclease catalytic subunit): Fanconi anemia (ORPHA:84, frequent)
- KATNB1 (katanin regulatory subunit B1): lissencephaly 6 with microcephaly (OMIM:616212, 1/5)
- SYT1 (synaptotagmin 1): Infantile hypotonia-oculomotor anomalies-hyperkinetic movements-developmental delay syndrome (ORPHA:522077, occasional)
- RFWD3 (ring finger and WD repeat domain 3): Fanconi anemia (ORPHA:84, frequent)
- ANKRD17 (ankyrin repeat domain 17): Chopra-Amiel-Gordon syndrome (OMIM:619504, 8/24)

Identifier: HP:0007874
Synonyms: Almond shaped eyes; Almond-shaped opening between the eyelids
Parent terms: is a Abnormal shape of the palpebral fissure
